CTD Gene-Disease Associations
Organism: Homo sapiens
Source: Harmonizome
Disease-gene interactions from manually curated literature

Spinal muscular atrophy with respiratory distress 1: IGHMBP2
Inclusion Body Myopathy With Early-Onset Paget Disease And Frontotemporal Dementia: VCP
Glaucoma 3, Primary Congenital, A: CYP1B1
Prostate Cancer, Hereditary, 3: HPC3
Trehalase Deficiency: TREH
EXUDATIVE VITREORETINOPATHY 2, X-LINKED: NDP
Cataract, Pulverulent, Juvenile-Onset: MAF
Spondylometaphyseal dysplasia, Kozlowski type: COL2A1, TRPV4
Osteopetrosis, Autosomal Recessive 4: CLCN7
Optic Atrophy, Autosomal Dominant: OPA1
BREAST-OVARIAN CANCER, FAMILIAL, SUSCEPTIBILITY TO, 2: BRCA2
CARDIOMYOPATHY, DILATED, 3B: DMD
Malignant hyperthermia susceptibility type 6: MHS6
Thrombophilia, hereditary: F5
Epilepsy, Benign Neonatal: BFIS1, KCNQ2
Hyperparathyroidism 2: CDC73
Optic atrophy 1 and deafness: OPA1
NEPHRONOPHTHISIS-LIKE NEPHROPATHY 1: XPNPEP3
MUSCULAR DYSTROPHY-DYSTROGLYCANOPATHY (CONGENITAL WITH MENTAL RETARDATION), TYPE B, 6: LARGE1
Trichoepithelioma multiple familial: CYLD
T-cell immunodeficiency, congenital alopecia and nail dystrophy: FOXN1
Ataxia, Spastic, 3, Autosomal Recessive: MARS2
VITAMIN B12 PLASMA LEVEL QUANTITATIVE TRAIT LOCUS 1: FUT2
Lactate dehydrogenase deficiency type A: LDHA
Hyaluronidase Deficiency: HYAL1
Leukemia, Plasma Cell: TNF
CHOLESTASIS, BENIGN RECURRENT INTRAHEPATIC, 2: ABCB11
Familial HDL deficiency: ABCA1
Macular Degeneration, Age-Related, 2: ABCA4
Spastic Paraplegia 36, Autosomal Dominant: SPG36
